GOBP_NEGATIVE_REGULATION_OF_CHOLESTEROL_EFFLUX
Mus musculus, MSigDB 2026.2.Mm, GO biological process

negative regulation of cholesterol efflux

Exact source: GO:0090370

Members (8):
Abca2, Apoe, Egf, Irak1, Mapk3, Pla2g10, Shh, Srebf2
